GO term: anterograde synaptic vesicle transport
Species: Rattus norvegicus
Database: Gene Ontology annotations
Description: The directed movement of synaptic vesicle along axonal microtubules from the cell body to the presynapse.
Identifier: GO:0048490
Synonyms: anterograde axonal transport of synaptic vesicle
Parent terms: is a anterograde axonal transport; is a synaptic vesicle transport along microtubule
Aspect: biological process
Evidence codes: IBA biological aspect of ancestor; IEA electronic annotation; ISO sequence orthology; ISS sequence or structural similarity

Genes annotated directly (10):
- Ap3d1 (adaptor related protein complex 3 subunit delta 1): involved in, IBA; IEA; ISO
- Ap3m2 (adaptor related protein complex 3 subunit mu 2): involved in, ISS; IEA; ISO
- Bloc1s3 (biogenesis of lysosomal organelles complex-1, subunit 3): involved in, ISO
- Bloc1s5 (biogenesis of lysosomal organelles complex 1 subunit 5): involved in, ISS; IBA; ISO
- Bloc1s6 (biogenesis of lysosomal organelles complex 1 subunit 6): involved in, ISS; IEA
- Dtnbp1 (dystrobrevin binding protein 1): involved in, ISS; IBA; ISO
- ENSRNOG00000062839: involved in, IEA
- Kif1a (kinesin family member 1A): involved in, ISO
- Madd (MAP-kinase activating death domain): involved in, ISO
- Trim46 (tripartite motif-containing 46): acts upstream of or within, ISO | involved in, IBA

Genes annotated directly: involved in, IEA; ISO (5):
Ap3b1, Ap3b2, Ap3s1, Ap3s2, Bloc1s4

Genes annotated directly: involved in, ISS; ISO (5):
- Ap3m1 (adaptor related protein complex 3 subunit mu 1)
- Bloc1s1 (biogenesis of lysosomal organelles complex-1, subunit 1)
- Bloc1s2 (biogenesis of lysosomal organelles complex-1, subunit 2)
- Kif1b (kinesin family member 1B)
- Snapin (SNAP-associated protein)
